# increased megakaryocyte progenitor cell number

Organism: Mus musculus
Source: Mouse Genome Informatics, Mammalian Phenotype annotations of single-gene genotypes

increase in the number of the progenitor cells of the thrombocytic (platelet) line of cells

Genes whose perturbation gives this phenotype (1):
- Arhgap21 (Rho GTPase activating protein 21): Arhgap21<Gt(RRR629)Byg>/Arhgap21<+> PMID:29212046

Identifier: MP:0020463
Synonyms: elevated colony forming unit megakaryocyte number; elevated megacaryoblast number; elevated megakaryocyte progenitor cell number; elevated promegacaryocyte number; increased CFU-Mk number; increased megacaryocyte progenitor cell number
Parent terms: is a abnormal megakaryocyte progenitor cell number
